Organism: Homo sapiens
Source: Human Phenotype Ontology gene annotations

Genes with this phenotype in their diseases (28):
- MATR3 (matrin 3): Vocal cord and pharyngeal distal myopathy (ORPHA:600, occasional)
- FBLN5 (fibulin 5): Charcot-Marie-Tooth disease, demyelinating, IIA 1H (OMIM:619764, 10/15)
- SLC12A6 (solute carrier family 12 member 6): Charcot-Marie-Tooth disease, axonal, IIa 2II (OMIM:620068, 1/3)
- DYSF (dysferlin): Miyoshi myopathy (ORPHA:45448, frequent)
- GJB1 (gap junction protein beta 1): Charcot-Marie-Tooth disease X-linked dominant 1 (OMIM:302800, 5/8); X-linked Charcot-Marie-Tooth disease type 1 (ORPHA:101075, very frequent)
- WARS1 (tryptophanyl-tRNA synthetase 1): neuronopathy, distal hereditary motor, type 9 (OMIM:617721, 7/7)
- GIPC1 (GIPC PDZ domain containing family member 1): Oculopharyngodistal myopathy (ORPHA:98897, frequent)
- NOTCH2NLC (notch 2 N-terminal like C): Oculopharyngodistal myopathy (ORPHA:98897, frequent)
- GNB4 (G protein subunit beta 4): Charcot-Marie-Tooth disease dominant intermediate F (OMIM:615185, 2/7)
- LRP12 (LDL receptor related protein 12): Oculopharyngodistal myopathy (ORPHA:98897, frequent)
- TNR (tenascin R): neurodevelopmental disorder, nonprogressive, with spasticity and transient opisthotonus (OMIM:619653, 1/1)
- CADM3 (cell adhesion molecule 3): Charcot-Marie-Tooth disease, axonal, type 2FF (OMIM:619519, 1/4)
- ARHGAP19 (Rho GTPase activating protein 19): Charcot-Marie-Tooth disease type 2KK (OMIM:621466, 2/13)
- HSPB3 (heat shock protein family B (small) member 3): neuronopathy, distal hereditary motor, type 2C (OMIM:613376, 1/2)
- CEP126 (centrosomal protein 126): Monomelic amyotrophy (ORPHA:65684, very frequent)
- ABCD3 (ATP binding cassette subfamily D member 3): Oculopharyngodistal myopathy (ORPHA:98897, frequent)
- RILPL1 (Rab interacting lysosomal protein like 1): Oculopharyngodistal myopathy (ORPHA:98897, frequent)
- SQSTM1 (sequestosome 1): Distal myopathy, Welander type (ORPHA:603, frequent)
- NUTM2B-AS1 (NUTM2B antisense RNA 1): Oculopharyngodistal myopathy (ORPHA:98897, frequent)
- COX18 (cytochrome c oxidase assembly factor COX18): Charcot-Marie-tooth disease axonal type 2MM (OMIM:621488, 7/8)
- RTN2 (reticulon 2): neuronopathy, distal hereditary motor, autosomal recessive 11, with spasticity (OMIM:620854, 11/13)
- TIA1 (TIA1 cytotoxic granule associated RNA binding protein): Distal myopathy, Welander type (ORPHA:603, frequent)
- NEFL (neurofilament light chain): Charcot-Marie-Tooth disease type 1F (ORPHA:101085, frequent)
- LMNA (lamin A/C): Charcot-Marie-Tooth disease type 2B1 (ORPHA:98856, frequent)
- INF2 (inverted formin 2): Charcot-Marie-Tooth disease dominant intermediate E (OMIM:614455, 12/12)
- FLNC (filamin C): distal myopathy with posterior leg and anterior hand involvement (OMIM:614065)
- CPLANE1 (ciliogenesis and planar polarity effector complex subunit 1): Monomelic amyotrophy (ORPHA:65684, very frequent)
- TRPV4 (transient receptor potential cation channel subfamily V member 4): Charcot-Marie-Tooth disease axonal type 2C (OMIM:606071, 14/42)

Further genes annotated to more specific terms (49):
ACTA1, ADAMTS15, ALS2, BSCL2, CAV3, CHCHD10, CHRNA1, COMP, DCTN1, FXN, GARS1, GBF1, GDAP1, GTPBP2, HARS1, HINT1, HNRNPA1, IDUA, ITPR3, JAG1, KIF1A, KLHL9, LDB3, MARS1, MORC2,
MPV17, MPZ, NEB, NGLY1, PDK3, PLOD3, PMP22, PRX, REEP1, RYR1, SCO2, SLC25A21, SLC39A13, SLC52A3, SLC5A6, SPG11, SPTLC1, SVBP, TFG, TIMM8A, TNXB, TRIM2, UBAP2L, VCP

Phenotype: Distal upper limb amyotrophy
Muscular atrophy of distal arm muscles.
Identifier: HP:0007149
Synonyms: Distal upper limb muscle atrophy
Parent terms: is a Distal amyotrophy; is a Upper limb amyotrophy
Child terms with annotated genes: Hand muscle atrophy (58)
